# LPA(0:0/16:0)

Organism: Homo sapiens
Source: Harmonizome dataset HMDB Metabolites of Enzymes
Set type: metabolite
Association: protein-metabolite associations by manual literature curation
Measurement: association by literature curation

Genes (41):
- CDS2 (CDP-diacylglycerol synthase 2)
- DGKI (diacylglycerol kinase iota)
- DGKH (diacylglycerol kinase eta)
- PTK2 (protein tyrosine kinase 2)
- PLPPR4 (phospholipid phosphatase related 4)
- DGKQ (diacylglycerol kinase theta)
- PLPP2 (phospholipid phosphatase 2)
- DGKA (diacylglycerol kinase alpha)
- LPGAT1 (lysophosphatidylglycerol acyltransferase 1)
- DGKE (diacylglycerol kinase epsilon)
- AGPAT4 (1-acylglycerol-3-phosphate O-acyltransferase 4)
- AGPAT2 (1-acylglycerol-3-phosphate O-acyltransferase 2)
- PLD2 (phospholipase D2)
- CDS1 (CDP-diacylglycerol synthase 1)
- DGKZ (diacylglycerol kinase zeta)
- AGK (acylglycerol kinase)
- AGPAT3 (1-acylglycerol-3-phosphate O-acyltransferase 3)
- GPAT4 (glycerol-3-phosphate acyltransferase 4)
- ACP6 (acid phosphatase 6, lysophosphatidic)
- LIPI (lipase I)
- LPCAT1 (lysophosphatidylcholine acyltransferase 1)
- LCLAT1 (lysocardiolipin acyltransferase 1)
- AGPAT5 (1-acylglycerol-3-phosphate O-acyltransferase 5)
- LIPH (lipase H)
- AGPAT1 (1-acylglycerol-3-phosphate O-acyltransferase 1)
- DGKB (diacylglycerol kinase beta)
- LPAR2 (lysophosphatidic acid receptor 2)
- LPAR3 (lysophosphatidic acid receptor 3)
- ENPP2 (ectonucleotide pyrophosphatase/phosphodiesterase 2)
- LPCAT4 (lysophosphatidylcholine acyltransferase 4)
- LPAR6 (lysophosphatidic acid receptor 6)
- LPAR4 (lysophosphatidic acid receptor 4)
- PLPP3 (phospholipid phosphatase 3)
- LPAR1 (lysophosphatidic acid receptor 1)
- PTK2B (protein tyrosine kinase 2 beta)
- DGKD (diacylglycerol kinase delta)
- LPAR5 (lysophosphatidic acid receptor 5)
- GPAT3 (glycerol-3-phosphate acyltransferase 3)
- PLPP1 (phospholipid phosphatase 1)
- GPLD1 (glycosylphosphatidylinositol specific phospholipase D1)
- LPCAT2 (lysophosphatidylcholine acyltransferase 2)

Link: http://www.hmdb.ca/metabolites/HMDB07849
